head muscle
Caenorhabditis elegans, WormBase anatomy annotations

body wall muscle in the head, including first eight cells of each muscle quadrants which are innervated by nerve ring neurons.

Identifier: WBbt:0006761
Parent terms: is a body wall musculature; part of head

Genes expressed here (93):
- aak-2 (5'-AMP-activated protein kinase catalytic subunit alpha-2): WBPaper00044832
- acr-15 (Acetylcholine receptor subunit alpha-type acr-15): WBPaper00028761
- acr-16 (Acetylcholine receptor subunit alpha-type acr-16): WBPaper00028761
- bkip-1 (BK channel Interacting Protein): WBPaper00037877
- bus-2 (Hexosyltransferase): WBPaper00037686
- C54D10.5 (G-protein coupled receptors family 1 profile domain-containing protein): partial, WBPaper00050558
- cah-4 (Alpha-carbonic anhydrase domain-containing protein): WBPaper00040634
- cam-1 (Tyrosine-protein kinase receptor cam-1): partial, WBPaper00003851
- ccr-4 (poly(A)-specific ribonuclease): uncertain, WBPaper00027076
- ceh-33 (Homeobox protein ceh-33): WBPaper00029055; WBPaper00062670 | enriched, WBPaper00065841
- ceh-38 (Homeobox protein ceh-38;One cut domain family member): WBPaper00041419; WBPaper00029055
- ceh-5 (Homeobox protein ceh-5): WBPaper00029055; WBPaper00059932
- ceh-57 (Homeobox domain-containing protein): uncertain, WBPaper00029055
- cfi-1 (AT-rich interactive domain-containing protein cfi-1): WBPaper00005226
- crn-7 (Cell-death-related nuclease 7): WBPaper00035271
- daf-19 (RFX-like transcription factor daf-19): WBPaper00029055 | uncertain, WBPaper00042262
- dhrr-1 (G_PROTEIN_RECEP_F2_4 domain-containing protein): WBPaper00002318
- dig-1 (Mesocentin): WBPaper00028377
- dlc-2 (putative dynein light chain 2, cytoplasmic): WBPaper00039784
- dop-1 (Dopamine receptor 1): WBPaper00006180
- dys-1 (Dystrophin;Dystrophin-1): WBPaper00003395
- egl-36 (Potassium voltage-gated channel protein egl-36): partial, WBPaper00002849
- elpc-2 (Elongator complex protein 2): WBPaper00056918
- endu-2 (EndoU domain-containing protein): WBPaper00055032
- etr-1 (RRM domain-containing protein): WBPaper00038444
- F08G12.1 (Rab-like protein 6): WBPaper00030839; WBPaper00031532
- flp-11 (SPLDEEDFAPESPLQ-amide): WBPaper00024197
- flp-2 (SPREPIRF-amide): uncertain, WBPaper00024197
- folt-1 (Folate transporter 1): WBPaper00029344
- gap-2 (Ras GTPase-activating protein gap-2): partial, WBPaper00003085
- gcy-12 (Receptor-type guanylate cyclase gcy-12): WBPaper00048635
- glb-1 (Globin-like protein): WBPaper00032254
- glt-1 (Excitatory amino acid transporter): WBPaper00030901
- hex-5 (beta-N-acetylhexosaminidase): WBPaper00030867
- hlh-25 (Helix-loop-helix protein 25): WBPaper00048624
- ins-33 (INSulin related): WBPaper00042184; WBPaper00045617
- ins-6 (putative insulin-like peptide beta-type 5): WBPaper00045617
- jun-1 (BZIP domain-containing protein;Transcription factor jun-1): uncertain, WBPaper00042262
- K05B2.2 (RAB6-interacting golgin;Ras-associating domain-containing protein): WBPaper00044287
- K08D12.3 (CCHC-type domain-containing protein): WBPaper00044833
- kin-1 (cAMP-dependent protein kinase catalytic subunit): WBPaper00049941
- let-7 (ncRNA): WBPaper00032329; WBPaper00041775
- lev-11 (Levamisole resistant protein 11;Tropomyosin;Tropomyosin isoforms a/b/d/f;Tropomyosin isoforms c/e): partial, WBPaper00053759
- lgc-46 (putative ligand-gated ion channel 46): WBPaper00030839
- lgc-55 (Ligand-Gated ion Channel): WBPaper00034683
- lron-8 (LRRCT domain-containing protein): WBPaper00040470
- mec-8 (RRM domain-containing protein): partial, WBPaper00005568
- mig-1 (Frizzled-4): WBPaper00030839
- mig-6 (Papilin): WBPaper00037071
- nhr-17 (Nuclear Hormone Receptor family): uncertain, WBPaper00027076
- nhr-68 (NR LBD domain-containing protein;Nuclear hormone receptor family member nhr-68): partial, WBPaper00029055
- npr-22 (Neuropeptide receptor 22): WBPaper00049336
- npr-5 (G-protein coupled receptors family 1 profile domain-containing protein): WBPaper00033064; WBPaper00062550
- ntr-1 (G-protein coupled receptors family 1 profile domain-containing protein;Nematocin receptor 1): uncertain, WBPaper00041684
- osg-1 (Rho guanine nucleotide exchange factor osg-1): WBPaper00046168 | enriched, WBPaper00065841
- pan-1 (P-granule-associated novel protein 1): WBPaper00040470
- paqr-2 (Adiponectin receptor protein): WBPaper00039827
- pdp-1 (PPM-type phosphatase domain-containing protein): WBPaper00038374
- pitr-1 (Phosphate transporter): WBPaper00049853
- pnc-1 (nicotinamidase): WBPaper00035288
- pqn-24 (Prion-like-(Q/N-rich)-domain-bearing protein): WBPaper00031003; WBPaper00038444 | enriched, WBPaper00065841
- rab-19 (Ras-related protein Rab-43): uncertain, WBPaper00044287
- rab-39 (Ras-related protein rab-39): uncertain, WBPaper00044287
- ric-7 (CRAL-TRIO domain-containing protein;DUF1336 domain-containing protein;uncharacterized protein): WBPaper00045008
- rsbp-1 (Abi_C domain-containing protein): WBPaper00035489; WBPaper00038444
- selt-1.1 (Thioredoxin reductase-like selenoprotein T homolog selt-1.1): WBPaper00051003
- ser-2 (G-protein coupled receptors family 1 profile domain-containing protein;Tyramine receptor Ser-2): WBPaper00029109; WBPaper00042221
- ser-3 (G-protein coupled receptors family 1 profile domain-containing protein): WBPaper00028562
- sfrp-1 (NTR domain-containing protein;Secreted frizzled-related protein 1;Secreted frizzled-related protein 5-like): WBPaper00038522 | enriched, WBPaper00065841
- sma-1 (Spectrin beta chain): uncertain, WBPaper00027076
- sms-1 (Phosphatidylcholine:ceramide cholinephosphotransferase 1): WBPaper00050246
- snt-3 (C2 domain-containing protein): WBPaper00061027
- sru-1 (Serpentine Receptor, class U): uncertain, WBPaper00053510
- syg-1 (Ig-like domain-containing protein;Synaptogenesis protein syg-1): WBPaper00030839; WBPaper00033047
- T28B8.1 (PAX3-and PAX7-binding protein 1): WBPaper00029109
- tag-68 (Mothers against decapentaplegic homolog): uncertain, WBPaper00029055
- tni-1 (Troponin I 1): WBPaper00041801
- tni-3 (Troponin I 3): WBPaper00025009; WBPaper00038444; WBPaper00041801 | enriched, WBPaper00065841
- trx-2 (Thioredoxin;putative thioredoxin-2): WBPaper00040582
- tsp-17 (Tetraspanin-17): WBPaper00046082
- ttx-3 (LIM/homeobox protein ttx-3): WBPaper00002876
- uba-1 (E1 ubiquitin-activating enzyme): WBPaper00038444 | uncertain, WBPaper00027076
- ucp-4 (UnCoupling Protein (mitochondrial substrate carrier)): WBPaper00025191
- unc-119 (Protein unc-119): WBPaper00025188
- unc-129 (BMP-like protein unc-129): partial, WBPaper00027076
- unc-16 (JNK-interacting protein): WBPaper00005014
- unc-27 (Troponin I 2): WBPaper00025009; WBPaper00041801
- unc-36 (Voltage-dependent calcium channel unc-36): WBPaper00045731
- unc-63 (Acetylcholine receptor subunit alpha-type unc-63): WBPaper00027611
- unc-98 (Zinc finger protein unc-98): enriched, WBPaper00065841 | partial, WBPaper00029055
- vab-3 (Paired box protein 6 homolog): WBPaper00029055 | uncertain, WBPaper00042262
- ztf-6 (Zinc finger protein ztf-6): WBPaper00053268
- ztf-8 (C2H2-type domain-containing protein): WBPaper00027683

Genes expressed here: WBPaper00032329 (13):
mir-35, mir-53, mir-45, mir-794, mir-41, mir-51, mir-90, mir-80, mir-359, lin-4, mir-241, mir-71, mir-785

Genes expressed here: WBPaper00041419 (6):
- let-418 (Protein let-418)
- ztf-7 (Zinc finger protein ztf-7)
- mep-1 (MOG interacting and ectopic P-granules protein 1)
- lin-15B (Protein lin-15B)
- hrpc-1 (RRM domain-containing protein)
- dpl-1 (Transcription factor dpl-1)

Genes expressed here: WBPaper00029055 (64):
- tlp-1 (Zinc finger protein tlp-1)
- sea-1 (T-box transcription factor 18)
- ceh-37 (Homeobox domain-containing protein;Homeobox protein ceh-37)
- lim-7 (LIM/homeobox protein lim-7)
- ztf-22 (C2H2-type domain-containing protein)
- ceh-18 (Homeobox protein ceh-18;POU domain protein)
- hmg-5 (HMG box-containing protein 5)
- ztf-17 (Zinc finger transcription factor family protein 17)
- lim-4 (LIM/homeobox protein lim-4)
- oma-1 (CCCH-type zinc finger protein oma-1)
- atg-4.1 (Cysteine protease atg-4.1)
- ceh-24 (Homeobox protein ceh-24)
- ceh-44 (Homeobox protein cut-like ceh-44)
- ceh-90 (Homeobox domain-containing protein)
- F58G1.2 (C2H2-type domain-containing protein)
- zip-5 (BZIP domain-containing protein)
- srx-41 (7TM GPCR serpentine receptor class x (Srx) domain-containing protein)
- sdz-12 (Zinc finger protein sdz-12)
- F37B4.10 (C2H2-type domain-containing protein)
- K12H6.12 (C2H2-type domain-containing protein)
- nhr-57 (Nuclear hormone receptor family member nhr-57)
- nhr-44 (Nuclear hormone receptor family member nhr-44)
- znf-782 (C2H2-type domain-containing protein)
- lin-11 (Protein lin-11)
- efl-2 (Transcription factor efl-2)
- pie-1 (Pharynx and intestine in excess protein 1)
- ceh-17 (Homeobox protein ceh-17)
- Y116A8C.19 (C3H1-type domain-containing protein)
- ceh-81 (Homeobox domain-containing protein)
- pqm-1 (Zinc finger transcription factor pqm-1)
- mab-5 (Homeobox protein mab-5)
- hmg-20 (HMG box domain-containing protein)
- hbl-1 (C2H2-type domain-containing protein;Hunchback-like protein)
- mls-2 (Homeobox protein mls-2)
- T06G6.5 (C2H2-type domain-containing protein)
- tbx-39 (Putative T-box protein 39)
- cey-3 (CSD domain-containing protein)
- mex-5 (Zinc finger protein mex-5)
- oma-2 (CCCH-type zinc finger protein oma-2)
- ceh-41 (Homeobox domain-containing protein)
- hmg-4 (FACT complex subunit SSRP1-A)
- ceh-9 (Homeobox protein ceh-9)
- irx-1 (Putative iroquois-class homeodomain protein irx-1)
- lsy-2 (Zinc finger protein lsy-2)
- ccch-2 (C3H1-type domain-containing protein)
- sup-35 (Regulator of microtubule dynamics protein 1)
- ceh-85 (pseudo)
- nhr-15 (Nuclear Hormone Receptor family)
- ztf-25 (C2H2-type domain-containing protein)
- dct-13 (C3H1-type domain-containing protein)
- ceh-79 (Homeobox domain-containing protein)
- ceh-49 (One cut domain family member)
- fkh-2 (Forkhead box protein fkh-2)
- ceh-91 (Homeobox domain-containing protein)
- zfp-2 (Zinc finger protein zfp-2)
- hmbx-1 (Homeobox-containing protein 1)
- nob-1 (Homeobox protein nob-1)
- T27A8.2 (Fork-head domain-containing protein)
- rcat-1 (C2H2-type domain-containing protein)
- sta-1 (Signal transducer and activator of transcription 1)
- nhr-187 (Nuclear Hormone Receptor family)
- ctnb-1 (Beta-catenin-like protein 1 N-terminal domain-containing protein)
- ccch-3 (C3H1-type domain-containing protein)
- attf-6 (AT hook Transcription Factor family)

Genes expressed here: WBPaper00031309 (6):
cct-2, cct-7, pfd-1, pfd-3, pfd-5, pfd-6

Genes expressed here: WBPaper00031532 (4):
- madf-10 (MADF domain-containing protein)
- calu-2 (EF-hand domain-containing protein)
- nssp-84 (neuronal small secreted protein)
- F47B8.3 (Glutaredoxin domain-containing protein)

Genes expressed here: WBPaper00042184 (17):
ins-27 ins-26 ins-34 ins-18 ins-7 ins-17 ins-10 ins-5 ins-8 ins-2 ins-30 ins-11 ins-1 ins-3 ins-4 ins-36 ins-15

Genes expressed here: WBPaper00042262 (4):
ztf-26, egl-44, attf-4, unc-62

Genes expressed here: WBPaper00053510 (4):
srb-17 srg-29 srh-11 str-114

Genes expressed here: enriched, WBPaper00065841 (194):
K07E8.6, Y69E1A.5, slc-5A12, C38C3.4, nhl-1, lgc-34, ZK1321.4, R11F4.1, F21C10.7, plin-1, sgca-1, B0310.3, T20D4.15, C17B7.3, twk-31, nxnr-1, Y55D5A.4, dhp-2, F23D12.7, F57G9.6, ttr-35, gana-1, T12A7.6, heh-1, Y65B4A.2,
ttr-47, K11D12.7, cpl-1, R05D7.1, fln-1, K02B7.3, asp-4, pqn-42, srlf-31, F09B9.4, spp-15, F22E12.1, F35B12.10, srj-14, dlc-3, F41B4.1, F10G2.1, C03H5.5, F35F10.13, C35A5.6, exh-1, B0310.1, cpna-1, F38A6.5, ZC262.13,
F35A5.1, F01F1.3, C48E7.6, zig-7, ccg-1, cal-1, tnt-3, D1086.1, T20D4.11, csq-1, cpna-2, mrp-8, T28A11.2, eakr-3, ddi-1, him-4, K09A9.6, F41G4.8, lev-9, tag-278, mxt-1, arrd-15, D1086.12, ost-1, F42G10.1,
hlh-1, ZK809.8, ttr-6, pqn-48, sgn-1, far-2, cex-2, D2063.1, Y43F8B.11, lev-8, lron-12, tmd-2, sgcb-1, T06E6.10, F19C6.4, F28C6.5, T12D8.9, twk-42, F46C5.6, Y53G8B.2, F48C5.2, fbxb-88, B0379.1, D2092.4, F18C5.10,
lron-9, F53F10.1, lin-1, T21B6.3, F16H6.7, clc-9, rnst-2, asm-1, anmt-3, unc-22, sqrd-1, T01E8.1, zig-12, unc-15, mam-4, F20A1.6, acs-17, Y71H2B.4, aqp-9, pgph-2, tag-10, F40A3.6, C18G1.1, mec-5, emb-9,
E01G4.5, T05G5.1, lect-2, ZK563.7, ketn-1, dlc-4, tsp-11, unc-89, strl-1, let-2, fbl-1, ikb-1, Y37D8A.2, K10C9.9, C33G8.2, F32A5.4, W05F2.4, cpg-8, nhr-101, srp-1, C27B7.7, tsp-8, F44G4.6, C17B7.9, K05F1.14,
K08E4.3, T22H2.4, gsto-3, txt-14, ZK593.2, sca-1, zmp-4, T04A6.1, W08A12.2, R151.1, ndnf-1, C54F6.5, Y4C6B.7, mnp-1, F13D12.10, Y17D7B.4, plag-15, Y59C2A.1, pqn-22, idhg-2, ttr-36, C29F5.1, D1086.5, C17B7.4, anmt-2,
ptr-24, F46C8.3, F08B12.4, ttr-54, dim-1, tre-3, mig-17, far-6, ttn-1, B0403.6, icl-1, F13D11.3, dbl-1, T10G3.1, Y53H1B.2, T19C4.5, chtl-1, tag-243, M60.7
